Organism: Mus musculus
Source: miEAA, GO Annotations indirect mature

microRNAs (2):
mmu-miR-33-5p mmu-miR-669g

microRNA set: angiogenin-PRI complex (GO:0032311)
